rRNA metabolic process
Sus scrofa, Gene Ontology annotations

The chemical reactions and pathways involving rRNA, ribosomal RNA, a structural constituent of ribosomes.

Identifier: GO:0016072
Synonyms: rRNA metabolism
Parent terms: is a RNA metabolic process
Child terms with annotated genes: rRNA processing (190); rRNA transcription (11); rRNA catabolic process (13)
Aspect: biological process
Evidence codes: IEA electronic annotation; ISS sequence or structural similarity

Genes annotated directly (2):
- MYC (MYC proto-oncogene, bHLH transcription factor): acts upstream of, ISS
- NAT10 (N-acetyltransferase 10): involved in, IEA

Further genes annotated to more specific terms (207):
A0A286ZMZ7, A0A286ZYG1, A0A287A5G4, A0A287AJR4, A0A287ARH8, A0A287B0N5, A0A287B0X4, A0A287BJ29, A0A4X1TRA8, A0A5G2QBT0, A0A5G2QJQ4, A0A8D1HCE4, A0A8W4F8S1, A0A8W4FC26, A0A8W4FJS7, A0A8W4FJT2, A0A8W4FMS6, AATF, ABT1, ADNP2, ANG, ARID4B, BMS1, BOP1, BRIX1,
BUD23, BYSL, C1D, CAVIN1, DCAF13, DDX18, DDX27, DDX47, DDX49, DDX52, DDX54, DDX55, DHX37, DIMT1, DIS3, DIS3L, DKC1, DROSHA, EBNA1BP2, EIF6, EMG1, ERI1, ERI2, ERI3, ERN2,
ESF1, EXOSC1, EXOSC10, EXOSC2, EXOSC3, EXOSC4, EXOSC6, EXOSC7, EXOSC8, EXOSC9, F1SUY3, F1SV16, FBL, FBLL1, FCF1, FDXACB1, FTSJ3, GAR1, GEMIN4, GTF3C1, GTF3C2, GTF3C5, HEATR1, HNRNPM, IMP3,
IMP4, KRI1, LAS1L, LOC100525613, LOC110262272, LYAR, MAK16, MARS1, METTL15, METTL25B, MPHOSPH10, MPHOSPH6, MRM1, MRM2, MRM3, MRTO4, MTREX, MYG1, NGDN, NHP2, NOB1, NOC4L, NOL10, NOL11, NOL6,
NOL7, NOL9, NOP10, NOP14, NOP2, NOP53, NOP9, NSA2, NSUN2, NSUN4, NSUN5, NSUN6, NVL, PAK1IP1, PASK, PDCD11, PELP1, PES1, PIH1D1, PIH1D2, PIN4, POLR1A, POLR1E, POLR1G, POP1,
POP4, POP7, PPAN, PRKDC, PWP1, PWP2, REXO1, REXO4, REXO5, RIOK1, RIOK3, RNase_MRP, RNF10, RPF1, RPF2, RPL26, RPL27, RPL35, RPL35A, RPL7, RPL7A, RPL7L1, RPS13, RPS16, RPS19,
RPS21, RPS27, RPS27L, RPS28, RPS7, RPUSD1, RPUSD2, RPUSD3, RPUSD4, RRP1, RRP15, RRP1B, RRP36, RRP7A, RRP8, RRP9, RRS1, SART1, SBDS, SDE2, SLFN14, SLX9, SRFBP1, TAF1B, TBL3,
TCOF1, TFB1M, TFB2M, TRIR, TRMT112, TSR1, TSR2, TSR3, URB1, UTP11, UTP14A, UTP15, UTP18, UTP20, UTP23, UTP25, UTP3, UTP4, UTP6, WDR12, WDR18, WDR3, WDR36, WDR43, WDR46,
WDR55, WDR74, XRN1, YBEY, ZCCHC4, ZNHIT3, ZNHIT6
